GO0005847 mrna cleavage and polyadenylation specificity factor complex
Mus musculus, miEAA, miRWalk GO mature

microRNAs (1):
mmu-miR-26a-5p
